# spinocerebellar ataxia 27A

Organism: Caenorhabditis elegans
Source: Alliance of Genome Resources disease annotations
Evidence codes: IEA electronic annotation

An autosomal dominant cerebellar ataxia that is characterized by general cerebellar dysfunction manifest as gait disturbances, ataxia, tremor, dysarthria, and gaze-evoked nystagmus and has material basis in heterozygous mutation in the FGF14 gene on chromosome 13q33. Some patients have heterozygous deletions of chromosome 13q33 affecting the FGF14 and ITGBL1 genes, which may thus be considered a contiguous gene deletion syndrome.

Associated genes (1):
- let-756 (Protein let-756): implicated via orthology, IEA based on FGF14 (Hsa), Fgf14 (Mmu)

Identifier: DOID:0050976
Synonyms: autosomal dominant cerebellar ataxia, FGF14-related; congenital nystagmus 4; congenital nystagmus 4, autosomal dominant; NYS4; SCA27A; spinocerebellar ataxia type 27
Parent terms: is a autosomal dominant cerebellar ataxia; is a congenital nystagmus
